Gene list: KDR
Organism: Homo sapiens
Source: Harmonizome dataset KEA Substrates of Kinases
Set type: kinase
Association: substrate-kinase associations from low-throughput or high-throughput phosphoproteomics data
Measurement: association by data aggregation
kinase insert domain receptor. Vascular endothelial growth factor (VEGF) is a major growth factor for endothelial cells. This gene encodes one of the two receptors of the VEGF. This receptor, known as kinase insert domain receptor, is a type III receptor tyrosine kinase. It functions as the main mediator of VEGF-induced endothelial proliferation, survival, migration, tubular morphogenesis and sprouting. The signalling and trafficking of this receptor are regulated by multiple factors, including Rab GTPase, P2Y purine nucleotide receptor, integrin alphaVbeta3, T-cell protein tyrosine phosphatase, etc.. Mutations of this gene are implicated in infantile capillary hemangiomas. [provided by RefSeq, May 2009] (NCBI Entrez Gene Database, 3791)
Link: http://www.ncbi.nlm.nih.gov/gene/3791

Genes (6):
FLT1, FLT4, FYN, KDR, PFN1, YES1
